Organism: Mus musculus
Source: miEAA, miRTarBase mature

microRNAs (4):
- mmu-miR-1192
- mmu-miR-495-3p
- mmu-miR-129-5p
- mmu-miR-450b-5p

microRNA set: Zmat1
